# T cells, Nose

Organism: Homo sapiens
Source: singleCellBase
Tissue: Nose

Markers, PMID 32371071 (1):
TRBC2

Papers: Activation of the 15-lipoxygenase pathway in aspirin-exacerbated respiratory disease
